retinyl-palmitate esterase activity
Macaca mulatta, Gene Ontology annotations

Catalysis of the reaction: retinyl palmitate + H2O = retinol + palmitate + H+.

Identifier: GO:0050253
Parent terms: is a carboxylic ester hydrolase activity
Child terms with annotated genes: all-trans-retinyl-palmitate hydrolase, all-trans-retinol forming activity (2); all-trans-retinyl-palmitate hydrolase, 11-cis retinol forming activity (1)
Aspect: molecular function
Evidence codes: IBA biological aspect of ancestor; IEA electronic annotation

Genes annotated directly: enables, IEA (4):
- LIPE (lipase E, hormone sensitive type)
- PNLIP (pancreatic lipase)
- PNPLA2 (patatin like phospholipase domain containing 2)
- PNPLA4 (patatin like phospholipase domain containing 4)

Genes annotated directly: enables, IBA (4):
- CEL (carboxyl ester lipase)
- CES2 (carboxylesterase 2)
- LOC699486 (liver carboxylesterase 1)
- PLB1 (phospholipase B1)

Further genes annotated to more specific terms (1):
RPE65
